proteolipid
Homo sapiens, Harmonizome dataset GeneRIF Biological Term Annotations

Set type: biological term
Association: gene-biological term associations from literature-supported statements describing functions of genes
Measurement: association by literature curation

Genes (8):
CANX MBP MOBP MYD88 PLP1 SOX10 STMP1 TFEB
